Organism: Rattus norvegicus
Source: Rat Genome Database disease ontology annotations
Evidence codes: ISO sequence orthology

Genes annotated directly (2):
- Slitrk2 (SLIT and NTRK-like family, member 2): ISO from ClinVar PMID:25741868
- Slc5a2 (solute carrier family 5 member 2): ISO from OMIM; ISO from ClinVar PMID:12436245

Disease: familial renal glucosuria
A renal glycosuria that has material basis in homozygous, compound heterozygous, or heterozygous mutation in the SLC5A2 gene on chromosome 16p11.2.
Identifier: DOID:0070613
Synonyms: familial renal glycosuria; FRG; hereditary renal glycosuria; SGLT2 deficiency; SLC5A2-RELATED CONDITION
Parent terms: is a autosomal dominant disease; is a autosomal recessive disease; is a renal glycosuria
